oculopharyngodistal myopathy 2
Homo sapiens, Alliance of Genome Resources disease annotations

An oculopharyngodistal myopathy that is characterized by onset of distal muscle weakness, mainly of the lower limbs, and/or ophthalmoplegia in the second or third decades of life, and that has material basis in heterozygous trinucleotide repeat expansion (GGC(n)) in the 5-prime untranslated region (UTR) of the GIPC1 gene on chromosome 19p13.

Identifier: DOID:0081298
Synonyms: GIPC1-RELATED CONDITION; OPDM2
Parent terms: is a autosomal dominant disease; is a oculopharyngodistal myopathy
Evidence codes: IAGP association of genotype and phenotype

Associated genes (1):
- GIPC1 (GIPC PDZ domain containing family member 1): implicated, IAGP
